microRNA set: nuclease activity (GO:0004518)
Species: Mus musculus
Database: miEAA, GO Annotations indirect mature

microRNAs (17):
mmu-miR-709, mmu-miR-675-3p, mmu-miR-329-3p, mmu-miR-1933-3p, mmu-miR-126a-5p, mmu-miR-298-5p, mmu-miR-297c-5p, mmu-miR-297b-5p, mmu-miR-546, mmu-miR-717, mmu-miR-434-3p, mmu-miR-362-3p, mmu-miR-3097-3p, mmu-miR-27a-5p, mmu-miR-297a-5p, mmu-miR-672-5p, mmu-miR-5119
